mlh3
Homo sapiens, Harmonizome dataset GeneRIF Biological Term Annotations

mutL homolog 3. This gene is a member of the MutL-homolog (MLH) family of DNA mismatch repair (MMR) genes. MLH genes are implicated in maintaining genomic integrity during DNA replication and after meiotic recombination. The protein encoded by this gene functions as a heterodimer with other family members. Somatic mutations in this gene frequently occur in tumors exhibiting microsatellite instability, and germline mutations have been linked to hereditary nonpolyposis colorectal cancer type 7 (HNPCC7). Several alternatively spliced transcript variants have been identified, but the full-length nature of only two transcript variants has been determined. [provided by RefSeq, Jul 2008] (NCBI Entrez Gene Database, 27030)

Set type: biological term
Association: gene-biological term associations from literature-supported statements describing functions of genes
Measurement: association by literature curation

Genes (4):
EXO1 MLH1 MLH3 MSH5
